Organism: Rattus norvegicus
Source: Gene Ontology annotations
Aspect: cellular component
Evidence codes: IDA direct assay

Genes annotated directly (1):
- Whrn (whirlin): located in, IDA PMID:12641734

GO term: axon collateral
Any of the smaller branches of an axon that emanate from the main axon cylinder.
Identifier: GO:0044303
Parent terms: is a cellular anatomical structure; part of axon
